# RIDA

Organism: Homo sapiens
Source: miEAA, miRTarBase mature

microRNAs (3):
- hsa-miR-375-3p
- hsa-miR-15a-5p
- hsa-miR-16-5p
